Organism: Homo sapiens
Source: miEAA, GO Annotations indirect mature

microRNAs (376):
hsa-miR-6747-3p, hsa-miR-938, hsa-miR-4753-3p, hsa-miR-6777-3p, hsa-miR-3612, hsa-miR-1251-5p, hsa-miR-548as-5p, hsa-miR-122-3p, hsa-miR-6798-5p, hsa-miR-6516-5p, hsa-miR-4284, hsa-miR-140-3p, hsa-miR-6830-3p, hsa-miR-6074, hsa-miR-6807-5p, hsa-miR-3977, hsa-miR-2909, hsa-miR-4683, hsa-miR-18a-3p, hsa-miR-302f, hsa-miR-520a-3p, hsa-miR-6799-5p, hsa-miR-1343-5p, hsa-miR-625-3p, hsa-miR-548c-5p,
hsa-miR-4639-3p, hsa-miR-1245a, hsa-miR-548j-5p, hsa-miR-4694-5p, hsa-miR-4756-3p, hsa-miR-615-3p, hsa-miR-4504, hsa-miR-6791-3p, hsa-miR-4425, hsa-miR-548ah-5p, hsa-miR-93-5p, hsa-miR-6769b-3p, hsa-miR-3156-5p, hsa-miR-4802-3p, hsa-miR-6836-5p, hsa-miR-4471, hsa-miR-7-1-3p, hsa-miR-5698, hsa-miR-377-5p, hsa-miR-340-5p, hsa-miR-339-5p, hsa-miR-532-3p, hsa-miR-497-3p, hsa-miR-548au-5p, hsa-miR-548ak,
hsa-miR-511-5p, hsa-miR-3170, hsa-miR-6088, hsa-miR-323a-5p, hsa-miR-6873-3p, hsa-miR-3183, hsa-miR-455-3p, hsa-miR-6742-3p, hsa-miR-495-3p, hsa-miR-548a-5p, hsa-miR-1260a, hsa-miR-3928-5p, hsa-miR-6086, hsa-miR-373-3p, hsa-miR-630, hsa-miR-193b-5p, hsa-miR-7703, hsa-miR-3613-3p, hsa-miR-1238-3p, hsa-miR-548y, hsa-miR-4659a-3p, hsa-miR-3184-5p, hsa-miR-3613-5p, hsa-miR-548am-5p, hsa-miR-141-5p,
hsa-miR-302b-3p, hsa-miR-133b, hsa-miR-155-5p, hsa-miR-6860, hsa-miR-1270, hsa-miR-3162-3p, hsa-miR-548ab, hsa-miR-548ap-5p, hsa-miR-24-3p, hsa-miR-6849-3p, hsa-miR-708-5p, hsa-miR-4283, hsa-miR-106b-5p, hsa-miR-6513-5p, hsa-miR-302d-3p, hsa-miR-3609, hsa-miR-6726-5p, hsa-miR-1293, hsa-miR-4282, hsa-miR-619-5p, hsa-miR-6870-5p, hsa-miR-149-5p, hsa-miR-514b-5p, hsa-miR-3928-3p, hsa-miR-548e-5p,
hsa-miR-4796-3p, hsa-miR-548x-3p, hsa-miR-548h-5p, hsa-miR-3943, hsa-miR-4327, hsa-miR-340-3p, hsa-miR-6792-5p, hsa-miR-450b-3p, hsa-miR-7111-5p, hsa-miR-4781-3p, hsa-miR-6864-3p, hsa-miR-6780a-5p, hsa-miR-920, hsa-miR-4286, hsa-miR-7110-3p, hsa-miR-4448, hsa-miR-7851-3p, hsa-miR-6795-5p, hsa-miR-370-3p, hsa-miR-548ar-5p, hsa-miR-6887-5p, hsa-miR-5088-5p, hsa-miR-423-5p, hsa-miR-6890-5p, hsa-miR-8054,
hsa-miR-1909-3p, hsa-miR-2467-3p, hsa-miR-526b-3p, hsa-miR-520b-3p, hsa-miR-3679-3p, hsa-miR-2861, hsa-miR-520c-3p, hsa-miR-548aq-3p, hsa-miR-17-5p, hsa-miR-6506-5p, hsa-miR-26b-5p, hsa-miR-4460, hsa-miR-1261, hsa-miR-6829-3p, hsa-miR-4646-5p, hsa-miR-6771-3p, hsa-miR-1224-3p, hsa-miR-4640-3p, hsa-miR-6825-5p, hsa-miR-3163, hsa-miR-140-5p, hsa-miR-6883-5p, hsa-miR-548d-5p, hsa-miR-5186, hsa-miR-1915-3p,
hsa-miR-377-3p, hsa-miR-302c-3p, hsa-miR-2355-5p, hsa-miR-6745, hsa-miR-3689a-3p, hsa-miR-4496, hsa-miR-490-5p, hsa-miR-548ae-3p, hsa-miR-8073, hsa-miR-4778-5p, hsa-miR-6805-3p, hsa-miR-1228-3p, hsa-miR-7847-3p, hsa-miR-7113-5p, hsa-miR-1285-3p, hsa-miR-6722-3p, hsa-miR-4723-3p, hsa-miR-8071, hsa-miR-508-5p, hsa-miR-5591-5p, hsa-miR-2054, hsa-miR-548aj-3p, hsa-miR-8084, hsa-miR-6823-3p, hsa-miR-4536-5p,
hsa-miR-3689c, hsa-miR-6761-5p, hsa-miR-149-3p, hsa-miR-7-2-3p, hsa-miR-6846-5p, hsa-miR-5009-3p, hsa-miR-204-3p, hsa-miR-5582-3p, hsa-miR-143-3p, hsa-miR-6801-3p, hsa-miR-33a-5p, hsa-miR-670-3p, hsa-miR-939-3p, hsa-miR-335-5p, hsa-miR-337-3p, hsa-miR-106a-5p, hsa-miR-196a-5p, hsa-miR-6132, hsa-miR-6780a-3p, hsa-miR-130b-5p, hsa-miR-6810-3p, hsa-miR-8068, hsa-miR-4257, hsa-miR-6806-3p, hsa-miR-4793-3p,
hsa-miR-342-3p, hsa-miR-6856-5p, hsa-miR-6788-3p, hsa-miR-1910-3p, hsa-miR-548av-5p, hsa-miR-8059, hsa-miR-203b-5p, hsa-miR-873-3p, hsa-miR-4684-5p, hsa-miR-5189-5p, hsa-miR-876-3p, hsa-miR-302e, hsa-miR-4796-5p, hsa-miR-4279, hsa-miR-302a-3p, hsa-miR-4723-5p, hsa-miR-490-3p, hsa-miR-4259, hsa-miR-505-3p, hsa-miR-620, hsa-miR-4446-3p, hsa-miR-5691, hsa-miR-3681-5p, hsa-miR-942-5p, hsa-miR-650,
hsa-miR-30b-3p, hsa-miR-4509, hsa-miR-7106-5p, hsa-miR-1250-3p, hsa-miR-513c-5p, hsa-miR-19b-3p, hsa-miR-769-3p, hsa-miR-1260b, hsa-miR-4487, hsa-miR-548aq-5p, hsa-miR-4468, hsa-miR-1827, hsa-miR-548k, hsa-miR-6895-5p, hsa-miR-3672, hsa-miR-6779-5p, hsa-miR-6875-3p, hsa-miR-4290, hsa-miR-610, hsa-miR-5589-5p, hsa-miR-7160-3p, hsa-miR-939-5p, hsa-miR-661, hsa-miR-181b-3p, hsa-miR-6805-5p,
hsa-miR-4252, hsa-miR-372-3p, hsa-miR-1292-5p, hsa-miR-122b-5p, hsa-miR-4708-5p, hsa-miR-33b-5p, hsa-miR-6827-3p, hsa-miR-6817-3p, hsa-miR-3187-5p, hsa-miR-548ah-3p, hsa-miR-3689d, hsa-miR-6741-5p, hsa-miR-192-5p, hsa-miR-6728-5p, hsa-miR-520e-3p, hsa-miR-548ae-5p, hsa-miR-4731-5p, hsa-miR-3158-3p, hsa-miR-3667-3p, hsa-miR-4483, hsa-miR-4763-5p, hsa-miR-4728-5p, hsa-miR-4717-5p, hsa-miR-512-3p, hsa-miR-4727-3p,
hsa-miR-6734-3p, hsa-miR-133a-3p, hsa-miR-520d-3p, hsa-miR-1266-3p, hsa-miR-3165, hsa-miR-548bb-5p, hsa-miR-3689b-3p, hsa-miR-124-3p, hsa-miR-425-5p, hsa-miR-6752-3p, hsa-miR-20a-5p, hsa-miR-2114-3p, hsa-miR-6718-5p, hsa-miR-21-5p, hsa-miR-4656, hsa-miR-6886-3p, hsa-miR-6849-5p, hsa-miR-6880-5p, hsa-miR-10a-5p, hsa-miR-5688, hsa-miR-6845-3p, hsa-miR-4701-3p, hsa-miR-1296-5p, hsa-miR-142-5p, hsa-miR-656-5p,
hsa-miR-6736-5p, hsa-miR-1273h-5p, hsa-miR-3192-5p, hsa-miR-151a-3p, hsa-miR-363-5p, hsa-miR-4323, hsa-miR-4300, hsa-miR-6731-3p, hsa-miR-6512-3p, hsa-miR-4770, hsa-miR-6811-5p, hsa-miR-6885-3p, hsa-miR-6769a-3p, hsa-miR-3147, hsa-miR-5089-5p, hsa-miR-6511b-5p, hsa-miR-548l, hsa-miR-6758-5p, hsa-miR-548j-3p, hsa-miR-548ay-5p, hsa-miR-6749-3p, hsa-miR-218-5p, hsa-miR-6756-5p, hsa-miR-221-5p, hsa-miR-8485,
hsa-miR-6893-3p, hsa-miR-519d-3p, hsa-miR-6776-5p, hsa-miR-8082, hsa-miR-7111-3p, hsa-miR-6720-5p, hsa-miR-1298-5p, hsa-miR-5684, hsa-miR-6855-5p, hsa-miR-4775, hsa-miR-6783-5p, hsa-miR-4744, hsa-miR-5695, hsa-miR-483-3p, hsa-miR-6785-5p, hsa-miR-6833-3p, hsa-miR-6869-5p, hsa-miR-1281, hsa-miR-4512, hsa-miR-5586-3p, hsa-miR-6851-5p, hsa-miR-548b-5p, hsa-miR-6511a-5p, hsa-miR-7107-5p, hsa-miR-128-3p,
hsa-miR-6848-5p, hsa-miR-646, hsa-miR-5590-3p, hsa-miR-6764-5p, hsa-miR-3121-5p, hsa-miR-4726-3p, hsa-miR-20b-5p, hsa-miR-548ad-5p, hsa-miR-6766-5p, hsa-miR-548w, hsa-miR-6840-3p, hsa-miR-4768-5p, hsa-miR-6881-3p, hsa-miR-576-3p, hsa-miR-202-5p, hsa-miR-548o-5p, hsa-miR-1234-3p, hsa-miR-4659b-3p, hsa-miR-1262, hsa-miR-559, hsa-miR-6499-3p, hsa-miR-548i, hsa-miR-1287-3p, hsa-miR-548am-3p, hsa-miR-129-5p,
hsa-miR-612

microRNA set: cell-cell adhesion mediator activity (GO:0098632)
